GO term: positive regulation of isotype switching to IgE isotypes
Species: Homo sapiens
Database: Gene Ontology annotations
Description: Any process that activates or increases the frequency, rate or extent of isotype switching to IgE isotypes.
Identifier: GO:0048295
Synonyms: positive regulation of class switch recombination to IgE isotypes; positive regulation of class switching to IgE isotypes; positive regulation of isotype switch recombination to IgE isotypes; up regulation of isotype switching to IgE isotypes; up-regulation of isotype switching to IgE isotypes; upregulation of isotype switching to IgE isotypes
Parent terms: is a positive regulation of isotype switching; is a regulation of isotype switching to IgE isotypes
Regulates: positively regulates isotype switching to IgE isotypes
Child terms with annotated genes: positive regulation of interleukin-4-dependent isotype switching to IgE isotypes (1)
Aspect: biological process
Evidence codes: IEA electronic annotation; ISS sequence or structural similarity

Genes annotated directly (2):
- CLCF1 (cardiotrophin like cytokine factor 1): involved in, ISS; IEA
- IL4 (interleukin 4): involved in, ISS

Further genes annotated to more specific terms (1):
TNFSF4
